# PMC3958134-tx400402j Si 004.xlsx-PS down-Unnamed 9

Organism: Homo sapiens
Source: Enrichr library Rummagene signatures
Set type: gene sets mined from supplementary tables of open-access papers
Resource: https://rummagene.com/

Labelled down (72):
- ABCA5 (ATP binding cassette subfamily A member 5)
- ANKRD6 (ankyrin repeat domain 6)
- AP5M1 (adaptor related protein complex 5 subunit mu 1)
- BAZ2B (bromodomain adjacent to zinc finger domain 2B)
- BCL2L11 (BCL2 like 11)
- CAND1 (cullin associated and neddylation dissociated 1)
- CBX5 (chromobox 5)
- CDH8 (cadherin 8)
- CEP68 (centrosomal protein 68)
- CERK (ceramide kinase)
- CNOT3 (CCR4-NOT transcription complex subunit 3)
- CTNND2 (catenin delta 2)
- CYP26A1 (cytochrome P450 family 26 subfamily A member 1)
- CYP4V2 (cytochrome P450 family 4 subfamily V member 2)
- DDX17 (DEAD-box helicase 17)
- DENND1B (DENN domain containing 1B)
- DHRSX (dehydrogenase/reductase X-linked)
- DHX57 (DExH-box helicase 57)
- DIPK1C (divergent protein kinase domain 1C)
- DMAC2L (distal membrane arm assembly component 2 like)
- DST (dystonin)
- EFHC1 (EF-hand domain containing 1)
- FAM174B (family with sequence similarity 174 member B)
- FHOD3 (formin homology 2 domain containing 3)
- FSD1L (fibronectin type III and SPRY domain containing 1 like)
- FZD5 (frizzled class receptor 5)
- H2BC5 (H2B clustered histone 5)
- HESX1 (HESX homeobox 1)
- IGDCC4 (immunoglobulin superfamily DCC subclass member 4)
- ILDR2 (immunoglobulin like domain containing receptor 2)
- KCNJ13 (potassium inwardly rectifying channel subfamily J member 13)
- KCNK10 (potassium two pore domain channel subfamily K member 10)
- KIF13A (kinesin family member 13A)
- LRATD2 (LRAT domain containing 2)
- LRP2 (LDL receptor related protein 2)
- LRRN1 (leucine rich repeat neuronal 1)
- MEX3B (mex-3 RNA binding family member B)
- MICAL1 (microtubule associated monooxygenase, calponin and LIM domain containing 1)
- MIER3 (MIER family member 3)
- NOVA1 (NOVA alternative splicing regulator 1)
- PAPLN (papilin, proteoglycan like sulfated glycoprotein)
- PBLD (phenazine biosynthesis like protein domain containing)
- PCDH17 (protocadherin 17)
- PDLIM7 (PDZ and LIM domain 7)
- PGAP1 (post-GPI attachment to proteins inositol deacylase 1)
- PHYHD1 (phytanoyl-CoA dioxygenase domain containing 1)
- PNISR (PNN interacting serine and arginine rich protein)
- PPOX (protoporphyrinogen oxidase)
- PTK2 (protein tyrosine kinase 2)
- RASA2 (RAS p21 protein activator 2)
- RBBP6 (RB binding protein 6, ubiquitin ligase)
- RFFL (ring finger and FYVE like domain containing E3 ubiquitin protein ligase)
- RFX4 (regulatory factor X4)
- SCCPDH (saccharopine dehydrogenase (putative))
- SCUBE3 (signal peptide, CUB domain and EGF like domain containing 3)
- SMAD1 (SMAD family member 1)
- SP5 (Sp5 transcription factor)
- STK38 (serine/threonine kinase 38)
- SULF1 (sulfatase 1)
- TNFRSF19 (TNF receptor superfamily member 19)
- TRA2A (transformer 2 alpha homolog)
- TRPC4 (transient receptor potential cation channel subfamily C member 4)
- TTC23L (tetratricopeptide repeat domain 23 like)
- UBE3D (ubiquitin protein ligase E3D)
- WDFY3 (WD repeat and FYVE domain containing 3)
- XPO1 (exportin 1)
- ZBTB16 (zinc finger and BTB domain containing 16)
- ZBTB35 (zinc finger and BTB domain containing 35)
- ZKSCAN3 (zinc finger with KRAB and SCAN domains 3)
- ZKSCAN4 (zinc finger with KRAB and SCAN domains 4)
- ZMAT1 (zinc finger matrin-type 1)
- ZNF503 (zinc finger protein 503)

Study: PMC3958134
